# SAMM50

Organism: Homo sapiens
Source: Harmonizome dataset Hub Proteins Protein-Protein Interactions
Set type: hub protein
Association: protein-hub protein associations from aggregated protein-protein interaction data
Measurement: association by data aggregation

SAMM50 sorting and assembly machinery component. This gene encodes a component of the Sorting and Assembly Machinery (SAM) of the mitochondrial outer membrane. The Sam complex functions in the assembly of beta-barrel proteins into the outer mitochondrial membrane.[provided by RefSeq, Jun 2011] (NCBI Entrez Gene Database, 25813)

Genes (64):
TRIM21 RRP9 BLZF1 MTFMT ANAPC11 STK24 MAT1A PGAP3 ITPR1 MED21 CLC RASL10B TARBP1 RO60 CDC6 LGALS1 CCT6A ZHX2 CORD1 CACNB3 WDR12 SRF DDI1 PKN1 PIGQ
PEX14 RNF4 RNF20 SLC44A1 CDC16 WDR18 ATG12 ERN1 ADH5 HSF1 SERPINH1 CDK9 CDC14A CCNK ORC2 TGFBI SNRPD3 SKIC3 DGUOK ANAPC5 ORC6 CWC25 PLCG1 SCN4A CYC1
FLI1 SPSB1 XBP1 SNRNP200 PKDCC UBE2G2 METTL3 TPP1 PDX1 EFEMP2 DCPS HSPD1 MOB1A NRDC

Link: http://www.ncbi.nlm.nih.gov/gene/25813
